Organism: Homo sapiens
Source: Enrichr library Virus-Host PPI P-HIPSTer 2020
Set type: human proteins that interact, or are predicted to interact, with a virus or viral protein
Resource: http://phipster.org/

Genes (21):
- BRCA1 (BRCA1 DNA repair associated)
- CDK2 (cyclin dependent kinase 2)
- EGFR (epidermal growth factor receptor)
- ELAVL1 (ELAV like RNA binding protein 1)
- ESR1 (estrogen receptor 1)
- EZR (ezrin)
- FN1 (fibronectin 1)
- GRB2 (growth factor receptor bound protein 2)
- GSK3B (glycogen synthase kinase 3 beta)
- MSN (moesin)
- RAD23B (RAD23 nucleotide excision repair protein B)
- SMAD3 (SMAD family member 3)
- SQSTM1 (sequestosome 1)
- SRC (SRC proto-oncogene, non-receptor tyrosine kinase)
- STAT3 (signal transducer and activator of transcription 3)
- SUMO1 (small ubiquitin like modifier 1)
- SUMO2 (small ubiquitin like modifier 2)
- UBC (ubiquitin C)
- UBD (ubiquitin like modifier D)
- VARS1 (valyl-tRNA synthetase 1)
- VCAM1 (vascular cell adhesion molecule 1)

Set: Human papillomavirus 197 E7 (gene: E7)
